Organism: Homo sapiens
Source: DisGeNET, curated associations
Class: Mental or Behavioral Dysfunction

Associated genes (14):
- CHRNA3 (cholinergic receptor nicotinic alpha 3 subunit): score 0.50; CTD; 1 papers
- BDNF (brain derived neurotrophic factor): score 0.40; CTD; 1 papers
- CHRNA5 (cholinergic receptor nicotinic alpha 5 subunit): score 0.40; CTD; 3 papers
- CYP2A6 (cytochrome P450 family 2 subfamily A member 6): score 0.40; CTD; 5 papers
- DRD2 (dopamine receptor D2): score 0.40; CTD; 1 papers
- CHRNA7 (cholinergic receptor nicotinic alpha 7 subunit): score 0.34; CTD; 1 papers
- AHR (aryl hydrocarbon receptor): score 0.30; CTD; 1 papers
- IL6 (interleukin 6): score 0.30; CTD; 1 papers
- CXCL8 (C-X-C motif chemokine ligand 8): score 0.30; CTD; 1 papers
- LCP1 (lymphocyte cytosolic protein 1): score 0.30; CTD; 1 papers
- PLEKHG1 (pleckstrin homology and RhoGEF domain containing G1): score 0.30; CTD; 1 papers
- RPTOR (regulatory associated protein of MTOR complex 1): score 0.30; CTD; 1 papers
- LYSMD3 (LysM domain containing 3): score 0.30; CTD; 1 papers
- MIR218-2 (microRNA 218-2): score 0.30; CTD; 1 papers

Disease: Nicotine Dependence
UMLS: C0028043
